Relations of Homo sapiens ZNF696 in curated interaction databases, through Pathway Commons

ZNF696 interacts with AHCYL1 (BioGRID) [PMID 33961781]; BTNL9 (BioGRID) [PMID 33961781]; CALCOCO2 (IntAct/BioGRID) [PMID 32296183]; CCDC136 (BioGRID) [PMID 32296183]; CCNDBP1 (IntAct/BioGRID) [PMID 32296183]; CDC14B (IntAct/BioGRID) [PMID 32296183]; CEP70 (IntAct/BioGRID) [PMID 32296183]; CYSRT1 (IntAct/BioGRID) [PMID 32296183]; DLK1 (BioGRID) [PMID 26186194]; DVL3 (IntAct/BioGRID) [PMID 32296183]; EFEMP1 (IntAct/BioGRID) [PMID 28514442, 33961781]; ELAVL1 (BioGRID) [PMID 19322201]; FAM50A (BioGRID) [PMID 35271311]; FBLN2 (BioGRID) [PMID 33961781]; FBLN5 (BioGRID) [PMID 33961781]; FST (BioGRID) [PMID 33961781]; GGPS1 (IntAct/BioGRID) [PMID 26186194, 28514442, 33961781]; GLI4 (BioGRID) [PMID 33961781]; GOLGA6L9 (IntAct/BioGRID) [PMID 32296183]; GPR156 (IntAct/BioGRID) [PMID 28514442]; GRN (IntAct) [PMID 32814053]; IGFBP1 (IntAct/BioGRID) [PMID 28514442, 33961781]; IPO8 (IntAct/BioGRID) [PMID 26496610]; KAZALD1 (BioGRID) [PMID 33961781]; KCTD17 (IntAct/BioGRID) [PMID 26186194, 28514442].
ZNF696 interacts with KRT40 (BioGRID) [PMID 33961781]; KRTAP1-1 (IntAct/BioGRID) [PMID 32296183]; KRTAP1-3 (IntAct/BioGRID) [PMID 32296183]; KRTAP10-5 (IntAct/BioGRID) [PMID 32296183]; KRTAP10-6 (IntAct/BioGRID) [PMID 32296183]; KRTAP10-7 (IntAct/BioGRID) [PMID 32296183]; KRTAP10-8 (IntAct/BioGRID) [PMID 32296183]; KRTAP10-9 (IntAct/BioGRID) [PMID 32296183]; KRTAP12-2 (IntAct/BioGRID) [PMID 32296183]; KRTAP12-3 (IntAct/BioGRID) [PMID 32296183]; KRTAP17-1 (IntAct/BioGRID) [PMID 32296183]; KRTAP4-12 (IntAct/BioGRID) [PMID 32296183]; KRTAP5-9 (IntAct/BioGRID) [PMID 32296183]; KRTAP9-2 (IntAct/BioGRID) [PMID 32296183]; LDLRAD1 (BioGRID) [PMID 33961781]; LRP3 (BioGRID) [PMID 33961781]; LTBP2 (BioGRID) [PMID 33961781]; LY6H (BioGRID) [PMID 33961781]; MDFI (IntAct/BioGRID) [PMID 32296183, 33961781]; MID2 (IntAct/BioGRID) [PMID 32296183]; MSMB (BioGRID) [PMID 33961781]; MTUS2 (IntAct/BioGRID) [PMID 32296183]; NOTCH2 (BioGRID) [PMID 33961781]; OIT3 (BioGRID) [PMID 33961781]; PDE4DIP (IntAct/BioGRID) [PMID 32296183].
ZNF696 interacts with RGS20 (IntAct/BioGRID) [PMID 28514442]; RNF4 (IntAct/BioGRID) [PMID 29180619, 32296183]; RNH1 (BioGRID) [PMID 33961781]; SHISA3 (BioGRID) [PMID 33961781]; SPINT2 (IntAct/BioGRID) [PMID 26186194, 28514442]; SPRED1 (IntAct) [PMID 32814053]; STX1A (IntAct/BioGRID) [PMID 32296183]; TENM4 (IntAct/BioGRID) [PMID 32296183]; THBS2 (IntAct/BioGRID) [PMID 28514442, 33961781]; TINAG (IntAct/BioGRID) [PMID 28514442, 33961781]; TNFRSF19 (IntAct/BioGRID) [PMID 28514442, 33961781]; TNFRSF1B (BioGRID) [PMID 33961781]; TRIM41 (IntAct/BioGRID) [PMID 32296183]; VTN (IntAct/BioGRID) [PMID 28514442, 33961781]; VWC2 (IntAct/BioGRID) [PMID 32296183, 33961781]; VWCE (IntAct/BioGRID) [PMID 28514442, 33961781]; WFS1 (IntAct) [PMID 32814053]; ZNF526 (IntAct/BioGRID) [PMID 32296183]; ZNF707 (BioGRID) [PMID 26186194].